Organism: Homo sapiens
Source: Harmonizome dataset Reactome Pathways 2024
Set type: pathway
Association: protein-pathway associations from curated pathways
Measurement: association by literature curation

Genes (7):
ANK1 CNTN1 CNTNAP1 DCX NFASC NRCAM SDCBP

Gene set: Neurofascin interactions
Link: https://reactome.org/PathwayBrowser/#/R-HSA-447043
